Organism: Mus musculus
Source: miEAA, miRPathDB WikiPathways mature

microRNAs (1):
mmu-miR-151-5p

microRNA set: Macrophage markers
